# fragile X syndrome

Organism: Rattus norvegicus
Source: Rat Genome Database disease ontology annotations
Evidence codes: IMP mutant phenotype; ISO sequence orthology; ISS sequence or structural similarity

A syndrome that is characterized by moderate to severe mental retardation, macroorchidism, and distinct facial features, including long face, large ears, and prominent jaw, and has material basis in X-linked inheritance and a loss of FMR1 function.

Genes annotated directly (11):
- Fmr1<em1Sidb>: IMP PMID:36536454
- App (amyloid beta precursor protein): ISO from CTD PMID:22046307
- Mmp9 (matrix metallopeptidase 9): ISO PMID:25466251 | treatment, ISO PMID:26850918
- Fmr1 (fragile X messenger ribonucleoprotein 1): IMP PMID:24713347; IMP PMID:27465362; IMP PMID:28894415; 9 more
- Ercc6 (ERCC excision repair 6, chromatin remodeling factor): ISO PMID:24352881
- Fmr1<em1Sage>: IMP PMID:27465362; IMP PMID:30877790
- Aff2 (ALF transcription elongation factor 2): ISO from CTD
- Cyfip1 (cytoplasmic FMR1 interacting protein 1): ISO PMID:22900020
- Nrxn3 (neurexin 3): ISO PMID:26235839
- Fmr1<em1Mzhe>: IMP PMID:28894415
- Fmr1<em2Mcwi>: IMP PMID:38107412

Further genes annotated to more specific terms (1):
- Sod1 (superoxide dismutase 1)

Identifier: DOID:14261
Synonyms: Fra(X) Syndrome; fragile X-F mental retardation syndrome; Fragile X Mental Retardation Syndrome; Fragile X Syndromes; FRAXA Syndrome; FRAXA Syndromes
Parent terms: is a X-linked dominant disease; is a syndrome; is a Sex Chromosome Disorders; is a X-Linked Intellectual Developmental Disorders
Child terms with annotated genes: fragile X-associated tremor/ataxia syndrome (2); X-linked intellectual developmental disorder 109 (1)
